# PMC2266794__F4

Organism: Homo sapiens
Source: Harmonizome dataset PFOCR Pathway Figure Associations 2023
Set type: pathway

Integrative Genome-Wide Expression Analysis Bears Evidence of Estrogen Receptor-Independent Transcription in Heregulin-Stimulated MCF-7 Cells (Pathway Figure Optical Character Recognition, )

Genes (8):
AR DAO EGFR MOS NEK2 NLK NPAT TAB2

Study: PMC2266794
Link: https://pfocr.wikipathways.org/figures/PMC2266794__F4.html
